# HP_BROAD_LONG_BONES

Organism: Homo sapiens
Source: MSigDB 2026.2.Hs, Human Phenotype Ontology

Broad long bones. Increased cross-section (diameter) of the long bones. Note that widening may primarily affect specific regions of long bones (e.g., diaphysis or metaphysis), but this should be coded separately. [https://orcid.org/0000-0002-0736-9199]

Members (167):
GDF5, SETD5, CTCF, WNT5A, SATB2, FLNA, SLC6A11, RAB33B, BMP2, DNM1L, PUF60, HHAT, PIGQ, SLC26A2, SLC32A1, DVL1, COL2A1, SRCAP, WLS, NPR2, GNAS, FBXO11, PYCR2, NSD1, COL1A2,
PNKP, SUMF1, RLIM, GATA4, KIF22, RNU4ATAC, BGN, DMXL2, PSMD12, MED25, HSPG2, FGFR2, PTEN, PCDHGC4, SMARCA2, FGFR3, SNIP1, IFT56, RBM8A, ACAN, FLI1, IFIH1, MAN2C1, CHST3, FLNB,
GPC6, MSX2, MEIS2, SLC35D1, SUZ12, ZNF141, SALL1, DDR2, MEG3, GATAD2B, MEGF8, KCNJ8, CREBBP, SCN1B, ADNP, H3-3B, EXOSC2, PDE4D, CASK, LGI1, MED12, PRKD1, GRM7, ZNF668, DNMT3A,
B3GAT3, PIGP, DVL3, HS2ST1, HOXA13, EFNB1, GJA5, B3GALT6, BMPR1A, CBFB, MAP3K7, RERE, HNRNPR, GDF6, USP9X, GNAO1, POGZ, EED, BICRA, DACT1, COL10A1, EZH2, GPC3, MIR140, INPPL1,
CDKL5, EXTL3, PACS1, XYLT1, RMP64, TBX5, OTUD6B, FGF9, PRKG2, PIK3CD, SHOX, NEUROD2, AMMECR1, KNSTRN, SLC25A22, SIK1, GRIN1, PPP2R3C, BORCS8, LMBR1, BPTF, ARX, RAB23, HYAL2, TRPM3,
OFD1, GLI3, HOXD13, EP300, KCTD1, FGFR1, SCN2A, KCNH1, SIAH1, DLK1, ABCC9, ALX4, FBN1, SLC6A1, KCNA1, CACNA1E, NOG, RNU5B-1, H3-3A, PAN2, PIGB, IFT122, COL1A1, TRIM8, ROR2,
G6PC3, COL11A1, RHOBTB2, SALL4, HPGD, NXN, TWIST1, DHX30, SMO, WDR19, GJA1, GPC4, GJA8, SMOC1, ADAMTS10, SLC13A1, RTL1

Exact source: HP:0005622
